poly(U)-specific exoribonuclease activity, producing 3' uridine cyclic phosphate ends
Canis lupus familiaris, Gene Ontology annotations

Catalysis of the reaction: a 3'-end uridylyl-uridine-RNA = a 3'-end 2',3'-cyclophospho-uridine-RNA + uridine.

Identifier: GO:1990838
Parent terms: is a 3'-5'-RNA exonuclease activity
Aspect: molecular function
Evidence codes: IEA electronic annotation

Genes annotated directly (1):
- USB1 (U6 snRNA biogenesis phosphodiesterase 1): enables, IEA
